Organism: Mus musculus
Source: PanglaoDB
Organ: Brain
Germ layer: Ectoderm

Canonical markers (7):
- Slc1a6 (solute carrier family 1 (high affinity aspartate/glutamate transporter), member 6)
- Pcp4 (Purkinje cell protein 4)
- Grid2 (glutamate receptor, ionotropic, delta 2)
- Gad1 (glutamate decarboxylase 1)
- Calb1 (calbindin 1)
- Gad2 (glutamic acid decarboxylase 2)
- Ca8 (carbonic anhydrase 8)

Other markers (53):
- Abat (4-aminobutyrate aminotransferase)
- Adgrb1 (adhesion G protein-coupled receptor B1)
- Atp2b2 (ATPase, Ca++ transporting, plasma membrane 2)
- Cacna2d2 (calcium channel, voltage-dependent, alpha 2/delta subunit 2)
- Cacng2 (calcium channel, voltage-dependent, gamma subunit 2)
- Camk2a (calcium/calmodulin-dependent protein kinase II alpha)
- Cbln1 (cerebellin 1 precursor protein)
- Cd3g (CD3 antigen, gamma polypeptide)
- Cerk (ceramide kinase)
- Clstn3 (calsyntenin 3)
- Cnpy1 (canopy FGF signaling regulator 1)
- Cntnap2 (contactin associated protein-like 2)
- Cplx1 (complexin 1)
- Dlg4 (discs large MAGUK scaffold protein 4)
- Dlgap1 (DLG associated protein 1)
- Gabra1 (gamma-aminobutyric acid type A receptor subunit alpha 1)
- Gng4 (guanine nucleotide binding protein (G protein), gamma 4)
- Gpsm1 (G-protein signalling modulator 1 (AGS3-like, C. elegans))
- Gria3 (glutamate receptor, ionotropic, AMPA3 (alpha 3))
- Grin1 (glutamate receptor, ionotropic, NMDA1 (zeta 1))
- Hcn1 (hyperpolarization activated cyclic nucleotide gated potassium channel 1)
- Hdac6 (histone deacetylase 6)
- Hivep2 (human immunodeficiency virus type I enhancer binding protein 2)
- Itpr3 (inositol 1,4,5-triphosphate receptor 3)
- Kcna2 (potassium voltage-gated channel, shaker-related subfamily, member 2)
- Kcnma1 (potassium large conductance calcium-activated channel, subfamily M, alpha member 1)
- Mrps35 (mitochondrial ribosomal protein S35)
- Nkain4 (Na+/K+ transporting ATPase interacting 4)
- Nrip3 (nuclear receptor interacting protein 3)
- Omp (olfactory marker protein)
- Pcbp3 (poly(rC) binding protein 3)
- Pcp4l1 (Purkinje cell protein 4-like 1)
- Pde1a (phosphodiesterase 1A, calmodulin-dependent)
- Pde1b (phosphodiesterase 1B, Ca2+-calmodulin dependent)
- Pde5a (phosphodiesterase 5A, cGMP-specific)
- Pde9a (phosphodiesterase 9A)
- Penk (preproenkephalin)
- Pkp4 (plakophilin 4)
- Ppm1e (protein phosphatase 1E (PP2C domain containing))
- Prkca (protein kinase C, alpha)
- Prkg1 (protein kinase, cGMP-dependent, type I)
- Pvalb (parvalbumin)
- Shank2 (SH3 and multiple ankyrin repeat domains 2)
- Shisa8 (shisa family member 8)
- Slc12a5 (solute carrier family 12, member 5)
- Slc22a15 (solute carrier family 22 (organic anion/cation transporter), member 15)
- Slc24a2 (solute carrier family 24 (sodium/potassium/calcium exchanger), member 2)
- Slc24a3 (solute carrier family 24 (sodium/potassium/calcium exchanger), member 3)
- Slc32a1 (solute carrier family 32 (GABA vesicular transporter), member 1)
- Synpr (synaptoporin)
- Syt2 (synaptotagmin II)
- Th (tyrosine hydroxylase)
- Tshz1 (teashirt zinc finger family member 1)

Cell type: Purkinje neurons
